fat content increased WBPhenotype:0001184
Caenorhabditis elegans, WormEnrichr library Phenotypes WormBase 2018

Set type: genes associated with a phenotype

Genes (263):
aat-3, acdh-10, acox-1.2, acox-1.4, acs-1, acs-2, acs-4, acs-5, adpr-1, age-1, aipr-1, akt-1, akt-2, alh-1, ard-1, atf-2, atgl-1, atp-2, atp-3, attf-2, bas-1, bec-1, bus-24, C03H5.4, C04G2.3,
C04G2.5, C08A9.2, C09G12.5, C18H9.5, C24F3.2, C34F6.11, C44E4.5, C45E1.5, C50D2.1, cbp-1, cep-1, ckr-2, clec-227, col-117, col-119, col-125, col-178, col-179, col-3, cox-7C, cpt-6, crf-1, ctl-1, ctl-2, ctl-3,
D1054.1, daf-1, daf-16, daf-2, daf-22, daf-4, daf-7, daf-9, decr-1.1, din-1, dlgr-1, dohh-1, dop-1, dur-1, E04F6.6, ech-1.1, ech-3, ech-8, EEED8.2, egl-20, elk-2, elo-1, F12E12.2, F15B9.10, F25G6.9,
F25H8.2, F31F6.2, F33D4.6, F42A6.3, F46C5.6, F47B8.3, F47B8.4, F49C12.15, F49F1.4, F52C12.2, F54C9.7, F56A4.3, F56B3.2, F56D5.9, F56H11.6, fbxa-185, fbxa-59, fdgt-1, fdgt-2, fil-1, fil-2, flp-13, flp-18, frk-1, glp-1,
glr-7, gst-10, H05L14.2, herc-1, hil-8, hlh-15, hlh-28, hlh-29, hlh-6, hsp-4, icd-2, igcm-3, inos-1, ins-12, ins-5, ins-6, ire-1, islo-1, K02E10.4, K02E10.5, K07A1.13, K07E8.4, K08A2.12, K08A2.16, K09C4.5,
kat-1, kin-1, klf-1, klf-3, kri-1, lbp-5, lbp-9, lid-1, lin-1, lipl-1, lipl-4, lips-1, lips-13, lips-2, lpr-1, ltah-1.2, M70.1, M70.3, mafr-1, maoc-1, maph-1.2, maph-1.3, marc-5, mbr-1, mks-5,
mlst-8, mod-1, msd-1, msd-2, msd-3, msp-10, msp-36, msp-37, msp-56, msp-76, msp-77, msp-78, msp-79, mstr-2, mtch-1, ndub-10, nhr-10, nhr-109, nhr-12, nhr-137, nhr-142, nhr-178, nhr-234, nhr-273, nhr-28,
nhr-41, nhr-45, nhr-49, nhr-64, nhr-66, nhr-68, nhr-70, nhr-79, nhr-8, nhr-86, nhr-88, nhr-91, nlp-11, nlp-12, nlp-7, nmat-2, nog-1, npr-16, npr-9, nspg-9, nuo-1, oig-2, osm-12, peb-1, pept-1,
pes-9, piki-1, pmp-1, pmp-2, pmt-1, prx-5, R07A4.2, R105.4, R105.5, R10D12.10, R11H6.5, rict-1, rpy-1, sams-1, sdz-24, sem-5, ser-5, sft-4, sgk-1, sinh-1, sir-2.1, sol-1, sra-26, srbc-42, sri-34,
sri-8, sru-1, sru-31, srw-103, srz-37, stdh-3, str-78, swt-1, T04C9.1, T04C9.2, T07F8.1, T12A2.5, T14B1.1, T14B4.8, T19A6.1, T19D12.3, T19E7.24, T27A8.4, tass-1, tmem-39, tram-1, trmt-10A, trpp-12, ttbk-5, ttr-48,
tub-1, twk-8, ucp-4, ugt-21, W08D2.9, Y11D7A.8, Y67A6A.1, Y73C8C.4, ZC513.2, ZK1321.1, ZK380.3, ZK550.6, ztf-6
